GO term: molybdate ion transmembrane transporter activity
Species: Sus scrofa
Database: Gene Ontology annotations
Description: Enables the transfer of molybdate (MoO4 2-) ions from one side of a membrane to the other. Molybdate is the bivalent anion derived from molybdic acid.
Identifier: GO:0015098
Synonyms: molybdate transporter activity
Parent terms: is a transmembrane transporter activity
Aspect: molecular function
Evidence codes: IEA electronic annotation

Genes annotated directly (1):
- SLC61A1 (solute carrier family 61 member 1): enables, IEA
